Organism: Arabidopsis thaliana
Source: Gene Ontology annotations
Aspect: biological process
Evidence codes: IBA biological aspect of ancestor; IMP mutant phenotype

Genes annotated directly (1):
- AT1G79950 (RAD3-like DNA-binding helicase protein): acts upstream of or within, IMP PMID:25516598 | involved in, IMP PMID:25595823

Genes annotated directly: involved in, IBA (8):
AT3G32920, AT4G23440, AT5G50340, AT5G56220, RECA1, RECA2, RECA3, SRS2

Further genes annotated to more specific terms (101):
- BRCA2B (BRCA2-like B)
- AT5G48350 (Polynucleotidyl transferase, ribonuclease H-like superfamily protein)
- RMI1 (recQ-mediated instability protein (DUF1767))
- ATM (Serine/Threonine-kinase ATM-like protein)
- RAD54
- NRP2 (NAP1-related protein 2)
- emb1379 (embryo defective 1379)
- RPA70D (Replication factor-A protein 1-like protein)
- AT3G11770 (Polynucleotidyl transferase, ribonuclease H-like superfamily protein)
- RAD4
- AT1G27880 (DEAD/DEAH box RNA helicase family protein)
- CTF7 (protein CTF7)
- RPA70B (RPA70-kDa subunit B)
- PRL (Minichromosome maintenance (MCM2/3/5) family protein)
- SYN4 (sister chromatid cohesion 1 protein 4)
- AT3G23255 (tRNA dimethylallyltransferase)
- AT3G12430 (Polynucleotidyl transferase, ribonuclease H-like superfamily protein)
- ERCC1
- RAD52-1 (cobalt ion binding protein)
- EMB2773 (PHD finger family protein)
- DSS1(I) (deletion of SUV3 suppressor 1(I))
- SGA2 (ASF1 like histone chaperone)
- MCM2 (minichromosome maintenance (MCM2/3/5) family protein)
- AT2G36110 (Polynucleotidyl transferase, ribonuclease H-like superfamily protein)
- SMC5 (structural maintenance of chromosomes 5)
- RECQSIM (RECQ helicase SIM)
- MUS81 (Restriction endonuclease, type II-like superfamily protein)
- AT3G12470 (Polynucleotidyl transferase, ribonuclease H-like superfamily protein)
- RECQ4B (RECQ helicase L4B)
- NAP1;3 (nucleosome assembly protein 1;3)
- DMC1
- RecQl3 (DEAD/DEAH box RNA helicase family protein)
- PPX1 (protein phosphatase X 1)
- AT5G39770 (Restriction endonuclease, type II-like superfamily protein)
- RAD51B
- ASF1B (anti- silencing function 1b)
- AT3G12410 (Polynucleotidyl transferase, ribonuclease H-like superfamily protein)
- AT3G12460 (Polynucleotidyl transferase, ribonuclease H-like superfamily protein)
- AT1G52950 (Nucleic acid-binding, OB-fold-like protein)
- TSK (tetratricopeptide repeat (TPR)-containing protein)
- MCM9 (minichromosome maintenance 9)
- AT2G05642 (Nucleic acid-binding, OB-fold-like protein)
- RECQ4A (DNA helicase (RECQl4A))
- FAS2 (Transducin/WD40 repeat-like superfamily protein)
- MIM (P-loop containing nucleoside triphosphate hydrolases superfamily protein)
- NAP1;2 (nucleosome assembly protein 1;2)
- AT5G24275 (En/Spm-like transposon)
- SYN3 (Rad21/Rec8-like family protein)
- BRCA1 (breast cancer susceptibility1)
- MCM4 (Minichromosome maintenance (MCM2/3/5) family protein)
- NAP1;4 (nucleosome assembly protein1;4)
- SDS (Cyclin family protein)
- AT3G62320 (Polynucleotidyl transferase, ribonuclease H-like superfamily protein)
- HPY2 (RING/U-box superfamily protein)
- BARD1 (breast cancer associated RING 1)
- DSS1(V) (DSS1 homolog on chromosome V)
- MCM8 (minichromosome maintenance 8)
- XRCC2
- RECQL2 (RECQ helicase L2)
- RAD51D
- AT4G05360 (Zinc knuckle (CCHC-type) family protein)
- SMC6A (structural maintenance of chromosomes 6A)
- NBS1 (nijmegen breakage syndrome 1)
- GMI1 (gamma-irradiation and mitomycin c induced 1)
- AT1G31760 (SWIB/MDM2 domain superfamily protein)
- NAP1;1 (nucleosome assembly protein1;1)
- SSN2 (zinc finger SWIM domain protein)
- MCM3 (Minichromosome maintenance (MCM2/3/5) family protein)
- RPA1A (replication protein A 1A)
- SLD5 (DNA replication protein-like protein)
- AT4G13885 (Polynucleotidyl transferase, ribonuclease H-like superfamily protein)
- RECQI1 (RECQ helicase l1)
- AT5G06450 (Polynucleotidyl transferase, ribonuclease H-like superfamily protein)
- RAD51 (RAS associated with diabetes protein 51)
- RAD5 (DNA/RNA helicase protein)
- RPA32B (Replication protein A, subunit RPA32)
- MRE11
- RPA70C (Replication factor-A protein 1-like protein)
- RPA2 (replicon protein A2)
- REV3 (recovery protein 3)
- XRCC3
- FAS1 (chromatin assembly factor-1 (FASCIATA1) (FAS1))
- AT5G63690 (Nucleic acid-binding, OB-fold-like protein)
- CDC45 (cell division cycle 45)
- RAD52-2 (cobalt ion-binding protein)
- RAD51C (RAS associated with diabetes protein 51C)
- AT4G19130 (Replication factor-A protein 1-like protein)
- AT4G02110 (transcription coactivator)
- FANCM (DEAD/DEAH box RNA helicase family protein)
- AT3G12440 (Polynucleotidyl transferase, ribonuclease H-like superfamily protein)
- UVH1 (Restriction endonuclease, type II-like superfamily protein)
- ELF7 (hydroxyproline-rich glycoprotein family protein)
- BRCA2(IV) (BREAST CANCER 2 like 2A)
- MCM5 (Minichromosome maintenance (MCM2/3/5) family protein)
- WRNEXO (Werner syndrome-like exonuclease)
- PPX2 (protein phosphatase X 2)
- SYN2 (Rad21/Rec8-like family protein)
- AT1G56310 (Polynucleotidyl transferase, ribonuclease H-like superfamily protein)
- PSF2 (PSF2)
- MCM6 (minichromosome maintenance (MCM2/3/5) family protein)
- NRP1

GO term: recombinational repair
A DNA repair process that involves the exchange, reciprocal or nonreciprocal, of genetic material between the broken DNA molecule and a homologous DNA region.
Identifier: GO:0000725
Parent terms: is a DNA repair; is a DNA recombination
Child terms with annotated genes: double-strand break repair via homologous recombination (100); mitochondrial double-strand break repair via homologous recombination (2)
